Organism: Sus scrofa
Source: Gene Ontology annotations
Aspect: biological process
Evidence codes: IEA electronic annotation

Genes annotated directly (2):
- MAPK14 (mitogen-activated protein kinase 14): involved in, IEA
- MAPKAPK5 (MAPK activated protein kinase 5): involved in, IEA

Further genes annotated to more specific terms (2):
- WNT16 (Wnt family member 16)
- PLA2R1 (phospholipase A2 receptor 1)

GO term: stress-induced premature senescence
A cellular senescence process associated with the dismantling of a cell as a response to environmental factors such as hydrogen peroxide or X-rays.
Identifier: GO:0090400
Synonyms: SIPS
Parent terms: is a cellular senescence
Child terms with annotated genes: oxidative stress-induced premature senescence (2)
